BORCS8-MEF2B (BORCS8-MEF2B readthrough)
Homo sapiens, ChEA3 tissue library, innate immunity

Content: genes co-expressed with the factor in samples of this tissue

Co-expressed genes (300):
NR1H2, DEDD2, ANAPC2, NUBP1, KTI12, STYXL1, C19orf47, PIP4P1, NAA60, ASCC2, THAP8, PNPLA2, CAPN3, PIH1D1, HDAC10, ZFYVE19, OVCA2, RALY, STK11IP, AD000671.6, BAX, DAGLB, ATG4D, RBM42, B3GAT3,
AP5Z1, GNB1L, TEPSIN, PPP1R12C, IDUA, SPSB2, RP11-686D22.7, STARD3, LRRC14, SIRT7, RP11-79D8.2, KXD1, EML3, SERTAD3, RANBP3, C11orf68, ARF5, ZNF276, SACK1E, TOM1, RAB4B, SH3GL1P3, UBE2J2, SIPA1, ARMH3,
CARD19, LMF2, SSNA1, ARSA, STXBP2, IKBKG, GNPTG, ZNF524, GNA15, ZACN, CLASRP, SLC10A3, YY1AP1, ZNF223, TNK2, RPS6KB2, SDF2, MYL5, PIGQ, SLC35B2, RHOT2, YIPF3, LOC440461, HPS1, GNB2,
HPS6, TRAPPC1, SLC8B1, COMMD5, ZBTB45, BAK1, INTS11, TNFRSF1A, MAP3K11, SNAPC2, TMUB1, TMEM175, FXYD5, PAOX, LRCH4, HMGCL, FCSK, EDC4, DRAP1, RP3-425C14.6, SLC66A2, RP11-727A23.1, TMED9, VKORC1, TMEM259,
TELO2, CIAO2B, RAB34, TTLL13, CHKB, FASTK, PORCN, RP11-434D12.1, ARHGAP4, MVB12A, CXXC1, DNAJC4, FMNL1, SPI1, FADD, SCAMP4, SRA1, HGS, GET3, EMC10, GPSM3, ARHGEF1, SDHAF1, SUMO3, ACD,
ACAA1, TRABD, GLI4, HCLS1, NOX1, ABTB1, PPP4C, RAB1B, CRYL1, CHPF2, SLC68A1, CCDC17, GRN, RP11-16L9.1, LTBR, ERGIC3, SLC35H1, HSPBP1, TOR2A, ABHD17A, UNC93B1, REEP6, ZNF174, RPL23AP97, RING1,
ARPC4, RP11-118B18.3, RNASEK, WDR25, CCDC22, ZDHHC12, RHBDD3, CPTP, AGPAT2, RHOG, OSER1, ANKRD13D, FCHSD1, ADCK5, CTD-2186M15.1, DDX28, NAPA, ST13P2, ABCF3, RELT, POLDIP3, ZAR1L, CYB561D2, FLYWCH2, RP11-231C14.6,
CORO7, FAM25EP, STRADA, HARS2, IGFLR1, PARL, RP11-175I17.6, CTC-394G3.1, DUX4L18, CTB-55P19.1, DECR2, FTH1P24, KCNQ1, OR5T1, SETP16, ARHGAP27, BOLA3P2, CHMP1A, E4F1, SIRT6, SART1, COPE, REEP4, WASH6P, SPNS1,
KLF2P1, PDE4A, RP11-96C23.12, RP5-860F19.8, RP11-397G17.1, INPP5K, THEMIS2, AP000445.1, NDUFA8, DCAF15, MYBPC3, DHRS7B, MTND2P6, RPUSD1, RP11-261B23.2, POLR2E, C14orf119, OTUD5, MRPS10P1, YIF1B, ZNF576, TMEM222, UNC13D, SNRPB, ANKK1,
MVP, COMT, ARRDC2, RP13-580B18.1, KAT5, TMEM202, RNH1, CATSPER3, CORO1B, SCNM1, C6orf47, ZNF467, HS1BP3, SUDS3P1, RXRB, CAPNS1, GGA1, RP11-577H5.5, MAP1S, HTRA2, DDX56, TAPBPL, RNASET2, PQBP1, FAM32A,
PSMC1P9, WAS, CTD-2192J16.15, RP11-2C24.9, NSUN5, SHARPIN, TP53I13, UBL5, IL10RB, TWF2, CHCHD2, RAP1AP, WBP2, PDRG1, PRR13, MYPOP, LEMD2, TRPC4AP, RP11-1378G18.1, SLC43A2, ELOF1, ZNF787, ALKBH6, GSTO1, KAT8,
CCM2, SHKBP1, FBXL6, EIF3G, TMEM256-PLSCR3, GUK1, RABEP2, CHST13, OTUB1, SERTAD1, RP13-395E19.4, TMEM205, CST3, CYBA, FO538757.1, ZFYVE27, EID2, RGL2, AC243756.1, CTDSP1, SSR2, XXBAC-BPG111L9.11, PYCR2, PRR9, CCNQ
